# Protein modification: methyltransferase

Organism: Caenorhabditis elegans
Source: WormCat

Genes (75):
set-26, set-15, set-8, prmt-5, rips-1, C17E4.11, strm-1, mett-10, set-18, H06I04.3, F45G2.9, comt-4, dot-1.4, etfm-1, set-29, set-24, T13G4.4, set-1, dot-1.2, metl-9, anmt-2, metl-18, Y73B3A.1, prmt-7, set-6,
nsun-4, F38C2.4, dot-1.3, set-27, set-12, prmt-1, henn-1, lcmt-1, damt-1, R119.5, F31D4.2, prmt-9, set-13, set-17, C04F1.1, comt-5, F29B9.1, dot-1.1, metl-13, set-31, anmt-1, prmt-6, set-22, M142.8, set-20,
set-3, Y43H11AL.1, comt-2, Y48E1C.1, F22B7.9, metl-5, set-9, comt-3, metl-2, spr-2, dot-1.5, Y48E1B.3, comt-1, set-14, Y48E1C.2, set-19, F28A10.1, M01E11.1, icmt-1, set-30, nemt-1, ggtb-1, set-23, H20J04.9, F49E11.2
